Disease: Senior-Loken syndrome 9
Species: Caenorhabditis elegans
Database: Alliance of Genome Resources disease annotations
Description: A Senior-Loken syndrome characterized by early-onset nephronophthisis and pigmentary retinopathy that has material basis in homozygous or compound heterozygous mutation in the TRAF3IP1 gene on chromosome 2q37.
Identifier: DOID:0061283
Synonyms: SLSN9; TRAF3IP1-RELATED CONDITION; TRAF3IP1-RELATED DISORDERS
Parent terms: is a Senior-Loken syndrome
Evidence codes: IEA electronic annotation

Associated genes (1):
- dyf-11 (TRAF3-interacting protein 1): implicated via orthology, IEA based on IFT54 (Hsa)
